INTERLEUKIN-6 LEVELS
Homo sapiens, Enrichr library GWAS Catalog 2025

Set type: genes mapped to variants associated with a trait
Resource: https://www.ebi.ac.uk/gwas

Genes (23):
ABO, ADAR, APPBP2, BACH2, CCNYL1, ERGIC2, GPC5, GPC6, GRIA1, HIP1, IL1RN, IL38, IL6R, KCNN3, LZTS1, NEFM, OR5D16, RNF220, SH2D7, SLC30A6, SNTG1, SYN3, USP32
